Organism: Mus musculus
Source: singleCellBase
Tissue: Spinal cord

Markers, PMID 33029008 (2):
- Cd74 (CD74 antigen (invariant polypeptide of major histocompatibility complex, class II antigen-associated))
- Ly6d (lymphocyte antigen 6 family member D)

Cell type: B cells, Spinal cord
Papers: Neonatal microglia-organized scar-free spinal cord repair
